Organism: Homo sapiens
Source: Harmonizome dataset GO Biological Process Annotations
Set type: biological process
Association: gene-biological process associations from curated gene annotations
Measurement: association by literature curation

Genes (35):
BATF, MSH3, NBN, TCF7, MSH6, EXOSC6, LEF1, RNF168, ATM, ERCC1, HMGB1, AICDA, PRKDC, XRCC4, EXO1, UNG, CD40LG, LIG4, DCAF1, DCLRE1C, HMGB2, BCL11B, TCF3, MLH1, LIG1,
XRCC6, RAG2, EXOSC3, PMS2, RAG1, MSH2, LIG3, SWAP70, HSPD1, RNF8

Gene list: somatic diversification of immune receptors via germline recombination within a single locus
The process in which immune receptor genes are diversified through recombination of the germline genetic elements within a single genetic locus. (Gene Ontology, GO_0002562)
Link: http://amigo.geneontology.org/amigo/term/GO:0002562
